DENND5A
Homo sapiens, miEAA, NPInter mature

microRNAs (84):
hsa-miR-103b, hsa-miR-1227-3p, hsa-miR-1250-5p, hsa-miR-125b-1-3p, hsa-miR-1271-5p, hsa-miR-1323, hsa-miR-145-3p, hsa-miR-1908-5p, hsa-miR-1972, hsa-miR-19a-3p, hsa-miR-19b-1-5p, hsa-miR-200b-3p, hsa-miR-200c-3p, hsa-miR-2053, hsa-miR-2054, hsa-miR-21-3p, hsa-miR-219a-1-3p, hsa-miR-223-3p, hsa-miR-24-2-5p, hsa-miR-25-3p, hsa-miR-302a-3p, hsa-miR-302c-3p, hsa-miR-30d-3p, hsa-miR-3143, hsa-miR-3148,
hsa-miR-3155a, hsa-miR-3163, hsa-miR-3190-5p, hsa-miR-3199, hsa-miR-32-3p, hsa-miR-3202, hsa-miR-323a-3p, hsa-miR-329-3p, hsa-miR-330-3p, hsa-miR-33a-3p, hsa-miR-345-5p, hsa-miR-362-3p, hsa-miR-369-3p, hsa-miR-374a-3p, hsa-miR-374b-3p, hsa-miR-376a-5p, hsa-miR-376c-3p, hsa-miR-380-3p, hsa-miR-382-3p, hsa-miR-409-3p, hsa-miR-410-3p, hsa-miR-423-3p, hsa-miR-425-3p, hsa-miR-4261, hsa-miR-4282,
hsa-miR-4289, hsa-miR-429, hsa-miR-4304, hsa-miR-450b-3p, hsa-miR-455-3p, hsa-miR-484, hsa-miR-494-3p, hsa-miR-508-3p, hsa-miR-513a-3p, hsa-miR-518a-3p, hsa-miR-527, hsa-miR-542-3p, hsa-miR-543, hsa-miR-548a-3p, hsa-miR-548c-3p, hsa-miR-548d-3p, hsa-miR-548e-3p, hsa-miR-548g-3p, hsa-miR-548o-3p, hsa-miR-548p, hsa-miR-548x-3p, hsa-miR-569, hsa-miR-570-3p, hsa-miR-575, hsa-miR-590-3p,
hsa-miR-603, hsa-miR-655-3p, hsa-miR-663a, hsa-miR-758-3p, hsa-miR-802, hsa-miR-888-3p, hsa-miR-889-3p, hsa-miR-935, hsa-miR-96-3p
